Organism: Homo sapiens
Source: Harmonizome dataset Reactome Pathways 2024
Set type: pathway
Association: protein-pathway associations from curated pathways
Measurement: association by literature curation

Genes (19):
- ADAMTS13 (ADAM metallopeptidase with thrombospondin type 1 motif 13)
- COL1A1 (collagen type I alpha 1 chain)
- COL1A2 (collagen type I alpha 2 chain)
- F10 (coagulation factor X)
- F11 (coagulation factor XI)
- F12 (coagulation factor XII)
- F2 (coagulation factor II, thrombin)
- F8 (coagulation factor VIII)
- F9 (coagulation factor IX)
- GGCX (gamma-glutamyl carboxylase)
- GP1BA (glycoprotein Ib platelet subunit alpha)
- GP1BB (glycoprotein Ib platelet subunit beta)
- GP5 (glycoprotein V platelet)
- GP9 (glycoprotein IX platelet)
- KLKB1 (kallikrein B1)
- SERPING1 (serpin family G member 1)
- TPST1 (tyrosylprotein sulfotransferase 1)
- TPST2 (tyrosylprotein sulfotransferase 2)
- VWF (von Willebrand factor)

Gene list: Diseases of hemostasis
Link: https://reactome.org/PathwayBrowser/#/R-HSA-9671793
